Organism: Homo sapiens
Source: Harmonizome dataset HMDB Metabolites of Enzymes
Set type: metabolite
Association: protein-metabolite associations by manual literature curation
Measurement: association by literature curation

Genes (34):
APOA1, APOA4, APOA5, APOB, APOC3, APOE, CD36, CEL, CES1, CETP, CPT1A, CPT1B, CPT2, DGAT1, DGAT2, LIPA, LIPC, LIPE, LIPF, LIPG, LPL, MGLL, MOGAT1, MOGAT2, MOGAT3,
MTTP, P4HB, PLB1, PNLIP, PNLIPRP1, PNLIPRP2, PNPLA3, PNPLA4, SLC27A1

Set: TG(18:3(6Z,9Z,12Z)/o-18:0/20:4(8Z,11Z,14Z,17Z))
Link: http://www.hmdb.ca/metabolites/HMDB53260
